# positive regulation of cellular biosynthetic process (GO:0031328)

Organism: Mus musculus
Source: miEAA, GO Annotations indirect mature

microRNAs (23):
mmu-miR-10a-5p, mmu-miR-10b-5p, mmu-miR-1192, mmu-miR-1195, mmu-miR-1199-5p, mmu-miR-125b-5p, mmu-miR-139-5p, mmu-miR-17-5p, mmu-miR-1927, mmu-miR-298-5p, mmu-miR-3082-5p, mmu-miR-3089-5p, mmu-miR-3103-3p, mmu-miR-339-5p, mmu-miR-495-3p, mmu-miR-5135, mmu-miR-546, mmu-miR-665-3p, mmu-miR-706, mmu-miR-709, mmu-miR-759, mmu-miR-804, mmu-miR-876-5p
